Organism: Mus musculus
Source: Gene Ontology annotations
Aspect: biological process
Evidence codes: IEA electronic annotation

Genes annotated directly (1):
- Slc13a5 (solute carrier family 13 (sodium-dependent citrate transporter), member 5): involved in, IEA

Further genes annotated to more specific terms (1):
Slc25a1

GO term: tricarboxylic acid transmembrane transport
The process in which a tricarboxylic acid is transported across a membrane.
Identifier: GO:0035674
Synonyms: tricarboxylic acid membrane transport
Parent terms: is a tricarboxylic acid transport; is a carboxylic acid transmembrane transport
Child terms with annotated genes: mitochondrial tricarboxylic acid transmembrane transport (1)
